Organism: Gallus gallus
Source: Gene Ontology annotations
Aspect: molecular function
Evidence codes: IBA biological aspect of ancestor; IEA electronic annotation

Genes annotated directly (1):
- TPO: enables, IEA; IBA

GO term: iodide peroxidase activity
Catalysis of the reactions: (1) 2 iodide + H2O2 + 2 H+ = diiodine + 2 H2O; (2) [thyroglobulin]-L-tyrosine + iodide + H2O2 + H+ = [thyroglobulin]-3-iodo-L-tyrosine + 2 H2O; (3) [thyroglobulin]-3-iodo-L-tyrosine + iodide + H2O2 + H+ = [thyroglobulin]-3,5-diiodo-L-tyrosine + 2 H2O; (4) 2 [thyroglobulin]-3,5-diiodo-L-tyrosine + H2O2 = [thyroglobulin]-L-thyroxine + [thyroglobulin]-dehydroalanine + 2 H2O; (5) [thyroglobulin]-3-iodo-L-tyrosine + [thyroglobulin]-3,5-diiodo-L-tyrosine + H2O2 = [thyroglobulin]-3,3',5-triiodo-L-thyronine + [thyroglobulin]-dehydroalanine + 2 H2O.
Identifier: GO:0004447
Parent terms: is a haloperoxidase activity
